Organism: Mus musculus
Source: Gene Ontology annotations
Aspect: biological process
Evidence codes: IBA biological aspect of ancestor; IDA direct assay; IEA electronic annotation; IMP mutant phenotype; ISO sequence orthology; TAS traceable author statement

Genes annotated directly (12):
- Rph3al (rabphilin 3A-like (without C2 domains)): acts upstream of or within, IMP (regulates calcium-ion regulated exocytosis) PMID:15159548
- Syt3 (synaptotagmin III): involved in, IBA; ISO
- Vamp2 (vesicle-associated membrane protein 2): involved in, TAS PMID:15217342
- Syt10 (synaptotagmin X): involved in, IMP PMID:12860971; IBA
- Cdk5 (cyclin dependent kinase 5): involved in, IEA
- Syt7 (synaptotagmin VII): involved in, IMP PMID:12860971; IBA; ISO; IEA
- Doc2a (double C2, alpha): involved in, IMP PMID:18354201; IEA; ISO
- Syt5 (synaptotagmin V): involved in, IMP PMID:12860971; IBA
- Syt1 (synaptotagmin I): involved in, IMP PMID:11562488; IBA; ISO; IEA
- Syt9 (synaptotagmin IX): involved in, IMP PMID:12860971; IBA; ISO
- Cacna1a (calcium channel, voltage-dependent, P/Q type, alpha 1A subunit): acts upstream of or within, IDA (regulates calcium-ion regulated exocytosis) PMID:8632762
- Syt4 (synaptotagmin IV): involved in, IMP (occurs in neuron projection terminus) PMID:19136969; IMP (occurs in cochlear inner hair cell; occurs in adult organism; occurs in cochlear outer hair cell) PMID:20010821; TAS PMID:8058779; IBA

Genes annotated directly: involved in, IBA (8):
- Syt17 (synaptotagmin XVII)
- Syt15 (synaptotagmin XV)
- Syt13 (synaptotagmin XIII)
- Syt2 (synaptotagmin II)
- Syt6 (synaptotagmin VI)
- Syt11 (synaptotagmin XI)
- Syt12 (synaptotagmin XII)
- Syt8 (synaptotagmin VIII)

Further genes annotated to more specific terms (34):
- Notch1 (notch 1)
- Kcnb1 (potassium voltage gated channel, Shab-related subfamily, member 1)
- Rab11b (RAB11B, member RAS oncogene family)
- Rph3a (rabphilin 3A)
- Pou5f1 (POU domain, class 5, transcription factor 1)
- Scamp5 (secretory carrier membrane protein 5)
- Cbarp (calcium channel, voltage-dependent, beta subunit associated regulatory protein)
- Cdk5r2 (cyclin dependent kinase 5, regulatory subunit 2)
- Trim9 (tripartite motif-containing 9)
- P2rx7 (purinergic receptor P2X, ligand-gated ion channel, 7)
- Adra2a (adrenergic receptor, alpha 2a)
- Cacna1h (calcium channel, voltage-dependent, T type, alpha 1H subunit)
- Hyal3 (hyaluronoglucosaminidase 3)
- Gnai2 (G protein subunit alpha i2)
- Cacna1i (calcium channel, voltage-dependent, alpha 1I subunit)
- Unc13b (unc-13 homolog B)
- Doc2g (double C2, gamma)
- Cacna1g (calcium channel, voltage-dependent, T type, alpha 1G subunit)
- Baiap3 (BAI1-associated protein 3)
- Rap1b (RAS related protein 1b)
- Ppp3ca (protein phosphatase 3, catalytic subunit, alpha isoform)
- Stxbp1 (syntaxin binding protein 1)
- Rab3a (RAB3A, member RAS oncogene family)
- Atp2a2 (ATPase, Ca++ transporting, cardiac muscle, slow twitch 2)
- Cacna1b (calcium channel, voltage-dependent, N type, alpha 1B subunit)
- Rab3gap1 (RAB3 GTPase activating protein subunit 1)
- Rest (RE1-silencing transcription factor)
- Gpx5 (glutathione peroxidase 5)
- Arf1 (ARF GTPase 1)
- Zp3 (zona pellucida glycoprotein 3)
- Stx1a (syntaxin 1A (brain))
- Doc2b (double C2, beta)
- Stxbp3 (syntaxin binding protein 3)
- Cadps (Ca2+-dependent secretion activator)

GO term: regulation of calcium ion-dependent exocytosis
Any process that modulates the frequency, rate or extent of calcium ion-dependent exocytosis.
Identifier: GO:0017158
Parent terms: is a regulation of regulated secretory pathway
Regulates: regulates calcium-ion regulated exocytosis
Child terms with annotated genes: negative regulation of calcium ion-dependent exocytosis (11); positive regulation of calcium ion-dependent exocytosis (25); regulation of calcium ion-dependent exocytosis of neurotransmitter (11); regulation of dense core granule exocytosis (8); regulation of acrosomal vesicle exocytosis (4)
